Organism: Xenopus tropicalis
Source: Alliance of Genome Resources disease annotations
Evidence codes: IEA electronic annotation

Associated genes (1):
- pla2g6 (phospholipase A2 group VI): implicated via orthology, IEA based on PLA2G6 (Hsa), Pla2g6 (Mmu), iPLA2-VIA (Dme)

Disease: neurodegeneration with brain iron accumulation 2A
A neurodegeneration with brain iron accumulation that has material basis in autosomal recessive inheritance of mutation in the PLA2G6 gene on chromosome 22q13.1 and is characterized by onset in the first 2 years of life.
Identifier: DOID:0110735
Synonyms: INAD; INAD1; infantile neuroaxonal dystrophy; Infantile neuroaxonal dystrophy 1; NBIA2A; neurodegeneration, PLA2G6-associated
Parent terms: is a autosomal recessive disease; is a neurodegeneration with brain iron accumulation
